Disease: neurodevelopmental disorder with microcephaly, absent speech, and hypotonia
Species: Danio rerio
Database: Alliance of Genome Resources disease annotations
Description: An autosomal recessive intellectual developmental disorder that is characterized by global developmental delay, hypotonia with virtually no motor skill acquisition, and profoundly impaired intellectual development with absent speech and that has material basis in homozygous or compound heterozygous mutation in the FLVCR1 gene on chromosome 1q32.
Identifier: DOID:0051030
Synonyms: NEDMISH
Parent terms: is a autosomal recessive intellectual developmental disorder; is a microcephaly; is a Muscle Hypotonia; is a speech disorder
Evidence codes: IEA electronic annotation

Associated genes (1):
- flvcr1 (FLVCR choline and heme transporter 1): implicated via orthology, IEA based on FLVCR1 (Hsa)
